embryonic hemopoiesis
Homo sapiens, Gene Ontology annotations

The stages of blood cell formation that take place within the embryo.

Identifier: GO:0035162
Synonyms: embryonic haematopoiesis; embryonic haemopoiesis; embryonic hematopoiesis
Parent terms: is a hemopoiesis; is a embryonic organ development
Child terms with annotated genes: primitive hemopoiesis (3)
Aspect: biological process
Evidence codes: IBA biological aspect of ancestor; IDA direct assay; IEA electronic annotation; ISS sequence or structural similarity; TAS traceable author statement

Genes annotated directly (8):
- LMO2 (LIM domain only 2): involved in, IBA
- KITLG (KIT ligand): involved in, IDA PMID:21149635
- IL3 (interleukin 3): involved in, IDA PMID:21149635
- SH2B3 (SH2B adaptor protein 3): acts upstream of negative effect, ISS
- FLT3LG (fms related receptor tyrosine kinase 3 ligand): involved in, IDA PMID:21149635
- BLOC1S2 (biogenesis of lysosomal organelles complex 1 subunit 2): involved in, IEA
- KMT2A (lysine methyltransferase 2A): involved in, TAS PMID:15618964; IEA
- TPO (thyroid peroxidase): involved in, IDA PMID:21149635

Genes annotated directly: involved in, ISS; IEA (6):
- KDR (kinase insert domain receptor)
- TAL1 (TAL bHLH transcription factor 1, erythroid differentiation factor)
- TGFBR2 (transforming growth factor beta receptor 2)
- KIT (KIT proto-oncogene, receptor tyrosine kinase)
- ATF4 (activating transcription factor 4)
- ZFPM1 (zinc finger protein, FOG family member 1)

Further genes annotated to more specific terms (3):
HSCB, VEGFA, THOC5
